Organism: Homo sapiens
Source: Enrichr library Rare Diseases GeneRIF ARCHS4 Predictions
Set type: genes associated with a disease
Resource: https://www.ncbi.nlm.nih.gov/gene/about-generif

Genes (200):
FSCN1, RNF148, FNDC8, RP11-404K5.2, RP11-98J23.1, RP11-162O14.1, RP11-266L9.3, PRM3, SPATA31D3, TEX55, TNP1, SPANXN5, TEX56P, KIF2B, RP11-574M7.1, TMEM26, LRRC37A6P, BRPF3, PRR30, RGPD3, TBATA, TSKS, DAG1, LRRC37A12P, ACTL7B,
CHPF, ETNK2, DKKL1, RP11-244K5.6, PRSS37, SPATA31D5P, MS4A14, FAM209B, SPG7, GTF2IP12, RP11-848G14.5, RP11-613H2.1, RNF151, KIRREL1, EIF4G1, LRRC37A3, TEX44, SPATA31F2P, TMEM191C, SOFU1, CABS1, SLC12A1, C16orf78, MAGEB3, CFAP144P1,
PTK7, SMCP, ODF1, OR7E104P, PRR11, SPATA31C1, ERF, CAPZA3, ASB12, UBQLNL, CTAGE1, RAB11FIP5, SCRIB, SPMIP3, TPPP2, HSFY1P1, TBC1D3F, ELOA2, IQCF4P, SPATA31C2, C20orf173, SAMD4B, GPC1, RP4-816N1.8, BCAR1,
DNAJB7, SCAF1, RNASEH1P2, SPATA31A3, PRSS54, CRISP2, TBC1D28, DRICH1, AKAP4, RP11-526D8.7, SPMAP1, HSFY1, WDR64, UBE2U, NPIPB7, SPATA3, LMNTD2, GTSF1L, SPPL2C, CALR3, C20orf141, SPATA31A6, RAD21L1, U51561.1, RP11-34P1.4,
GARIN3, TCP11, RNF133, TMCO2, CTA-246H3.8, RGS22, SPATA31D1, DUSP21, IRGC, KRIT1, OR2H1, GOLGA8T, ACSBG2, PRM1, RP11-384K6.6, TMEM63B, SLC4A2, AGRN, ARVCF, PRM2, ARHGAP35, GLIS2, TMEM31, SOX30, PLXNB2,
HSFY2, RP11-360D2.1, ACTL7A, ANO7L1, C21orf140, AC130709.1, TRMT5, RP13-254B10.1, RP11-1023L17.2, RP5-1042K10.12, SPATA20, MEX3D, ARHGEF17, UPK3B, RANGAP1, RP11-24M17.5, DDR1, TSSK6, HMGB4, GARIN6, KDELR1, GATA4, SRRM5, PRNT, RP11-1109M24.13,
RP11-798K23.3, EIF4BP8, ANKRD11, SPATA31A1, SPATA31A5, SORBS3, LLGL1, C11orf42, ZNF114, BAG6, CTC-441N14.4, CD151, AC006116.14, ZNRF4, GARIN1B, ZIM2, FSCB, TRIM42, RP11-162O14.2, NSUN4, SPATA31E1, KIFC3, TXNDC2, C10orf120, C3orf22,
LRTM3, LRRC74A, SPATA31F1, RP11-249L12.1, TPD52L3, GIPC1, CCDC185, LZTS2, RP11-1379J22.7, OR7E156P, C2orf78, TSC22D2, DNAJB8, CDC42BPB, CDC42BPG, CLCN5, PGK2, RP11-123C5.5, FOXP4, CCDC54, SPACA4, C9orf50, RP11-844P9.2, RP11-527L4.9, CCDC188

Set: Congenital nephrotic syndrome Finnish type
